Organism: Homo sapiens
Source: Human Protein Atlas

Genes (15):
- CHRAC1 (chromatin accessibility complex subunit 1)
- POLA1
- POLB
- POLD1
- POLE
- POLG
- POLH
- POLI
- POLK
- POLL
- POLM
- POLN
- POLQ
- PRIMPOL
- REV3L

Gene class: DNA-directed DNA polymerase
